# TCF20 (transcription factor 20)

Organism: Homo sapiens
Source: ChEA3 tissue library, brain
Content: genes co-expressed with the factor in samples of this tissue

Co-expressed genes (300):
DYNC1H1 PTPRS KIF1B SPTAN1 KIF5C TRIO ARHGEF12 HERC1 NF1 SPTBN1 HECTD4 ARHGAP35 ATP9A WDFY3 FRY ANK2 G3BP2 GRIN2B ACACA MYO5A MPRIP UBR4 CLASP2 DCLK1 NSG2
NCAM1 KIDINS220 CACNA1E KIF21B TMOD2 CSRNP3 HIVEP2 AFF4 ZDBF2 RAB3C CHL1 PLCG2 CHD3 SCN3A CELSR3 VPS13D ANK3 DDX17 ARHGAP21 PTPN11 PCDH1 LONRF2 FAM169A ADGRL3 PRRC2B
PANK3 KALRN ATRN DGKI SHC3 PLXNA4 STRN4 PLXNA1 CDC42BPB PDE4DIP PRKAR1A AKAP11 HUWE1 TRIM2 TMEM178B BLTP2 LRRC7 GUCY1A2 SEPTIN3 SGIP1 ARHGAP20 CACNA2D1 CAMSAP2 HTT LRP1B
UBQLN1 SMARCA2 TTBK2 AJAP1 AP2B1 MAP2 GTF2I HERC2 BLTP1 DOCK3 GNB1 TENM3 TNIK SPTBN2 MACF1 CEP170 NEO1 PCLO RYR2 CTNNA2 PAK3 ATP8A1 MYCBP2 GSK3B ARHGEF9
KCNMA1 NBEA NRXN1 PRRC2A LDB1 TRPC5 FRMPD4 AKT3 EPHA6 SYNE1 RAI1 NLK SCRN1 NRSN1 ATP8A2 FAT3 ATP2A2 RLIM DOCK9 PPM1L CNTN1 LSAMP BMPR2 RP3-403A15.5 SLC8A1
WASH5P UNC13A PAFAH1B1 DOK6 GRM5 ERBB4 FEM1B KMT2D PGM2L1 SYNGAP1 EPS15 PIP4K2B ARFGEF3 INPP4A PCNX1 PIK3R1 FUT9 PLPPR4 DLG2 CACNA1C KCNH5 DMXL2 CLTC CLSTN2 C4orf50
GRIA2 KCNH1 TMEM132B SCN8A SYT13 RIMS1 RALGAPA1 SCN2A ZFYVE9 ADGRB3 SYT11 SYT16 RIMBP2 DPYSL3 GNG2 CDC50A CACNA1H TSSK5P LRFN5 SREBF2 RBFOX2 NUMA1 SMG1 NALCN SORCS3
SLC4A10 HIPK3 SYT4 RIMBP3 OBSCN ASTN1 WDR47 AGAP1 PCDH10 ZDHHC23 STXBP5 GRK3 BIVM-ERCC5 PTPRD GPR179 PJA2 TRIP12 GRIN3A DSCAML1 OPA1 TAOK1 EXOC7 EEF2 NFAT5 NCKAP1
KCNS2 PCDHA6 BIRC6 CACNA1B HS6ST3 SACS GXYLT1P3 GPRIN1 YWHAG SERINC1 DOP1A MAPK1 VPS13C ZC3H7B USP5 FAM168A TBC1D9 STXBP5L DCHS1 PSD3 CELF3 EFNA2 USP32 IGSF3 CELSR2
MAPK8 NFASC LRP1 TMEM170B NEGR1 ST8SIA3 PKIA ERC2 FRRS1L GPR61 MTMR7 APP DDX6 JAKMIP1 NTRK2 TNR TAOK2 PDE4D BTBD8 SECISBP2L AKAP6 AP000769.1 UNC80 DOCK4 L1CAM
RAPGEF2 RERE UBR3 RUFY3 MEGF8 ATCAY CLCN4 ATRNL1 GABRB3 TANC2 RP11-797H7.1 TLN2 USP9X KIF1A SGSM2 EXOC6B LMBRD2 KCTD16 SUGP2 RIMS4 ATP2C1 ABHD2 GRIN2A NMNAT2 CALM1
ELK4 CDS2 SORL1 FAM199X NR3C2 XKR4 ADAM22 MGAT5 PPFIA2 MYO9A LDLRAD4 MTPN LMTK2 HNRNPL DST GABRA4 MRTFB SATB2 LRRTM2 AL034550.1 NETO1 SLC1A1 OR52N3P SLC8A3 NTRK3
